GO term: synapse
Species: Macaca mulatta
Database: Gene Ontology annotations
Description: The junction between an axon of one neuron and a dendrite of another neuron, a muscle fiber or a glial cell. As the axon approaches the synapse it enlarges into a specialized structure, the presynaptic terminal bouton, which contains mitochondria and synaptic vesicles. At the tip of the terminal bouton is the presynaptic membrane; facing it, and separated from it by a minute cleft (the synaptic cleft) is a specialized area of membrane on the receiving cell, known as the postsynaptic membrane. In response to the arrival of nerve impulses, the presynaptic terminal bouton secretes molecules of neurotransmitters into the synaptic cleft. These diffuse across the cleft and transmit the signal to the postsynaptic membrane.
Identifier: GO:0045202
Synonyms: synaptic junction
Parent terms: is a cell junction
Child terms with annotated genes: neuromuscular junction (58); excitatory synapse (41); inhibitory synapse (8); synaptic membrane (337); ribbon synapse (16); Schaffer collateral - CA1 synapse (67); glycinergic synapse (6); dopaminergic synapse (11); presynapse (434); postsynapse (548); glutamatergic synapse (404); cholinergic synapse (10); GABA-ergic synapse (85); neuron to neuron synapse (289); serotonergic synapse (1); cerebellar Golgi cell to granule cell synapse (1); perforant pathway to dendrate granule cell synapse (1)
Aspect: cellular component
Further genes annotated only to more specific terms: 779
Evidence codes: IBA biological aspect of ancestor; IEA electronic annotation; ISS sequence or structural similarity

Genes annotated directly (13):
- CBLN2 (cerebellin 2 precursor): is active in, IBA; IEA | located in, IEA
- NLGN3 (neuroligin 3): located in, IEA; ISS | is active in, IBA
- CBLN1 (cerebellin 1 precursor): is active in, IEA | located in, IEA
- MAGI2 (membrane associated guanylate kinase, WW and PDZ domain containing 2): is active in, IBA | located in, ISS
- SNCA (synuclein alpha): located in, IEA; ISS
- MME (membrane metalloendopeptidase): located in, IEA; ISS
- GABRB3 (gamma-aminobutyric acid type A receptor subunit beta3): located in, IEA | is active in, IEA
- LRP4 (LDL receptor related protein 4): located in, IEA | is active in, IEA
- SLC6A4 (solute carrier family 6 member 4): is active in, IBA | located in, IEA; ISS
- NLGN4X (neuroligin 4 X-linked): located in, IEA; ISS
- CHRNA3 (cholinergic receptor nicotinic alpha 3 subunit): is active in, IEA | located in, IEA
- SLC1A1 (solute carrier family 1 member 1): is active in, IEA | located in, IEA
- CYFIP2 (cytoplasmic FMR1 interacting protein 2): is active in, IBA; IEA | located in, IEA

Genes annotated directly: located in, IEA | is active in, IBA (8):
CAMKV, CBLN3, DOC2B, DTNA, DTNB, FAM107A, ITGB1, PTPRN

Genes annotated directly: is active in, IEA (124):
PPM1H PPFIA3 WNT3A RPS5 CHRNA2 EIF3F RPS6KA4 SLC3A2 RPL22 EIF3B FGB RPL24 OGT PPFIA4 FAM171B CDH11 NXPH4 HNRNPUL1 RPS14 PPP3R1 CDH6 GPR37 EIF6 CLU PLXNA1
EIF3D ITPR1 SLC6A7 LOC718909 CPNE7 NUFIP1 PPP2R1B NTN1 TDRD5 SLC16A1 PAK5 CRELD1 QKI EIF5 DVL3 CNTN1 ADD1 GNB2 AP1G2 AP1M1 PPA2 GNG4 EIF3L WASF2 MPDZ
TUBA4A FZD4 RPL27 ARFGAP1 RPL13 EIF2S2 EIF5B RPS3 BRINP1 RPL34 CORO1B TDRD1 NPTX2 ACTBL2 ABLIM3 LRIT1 EIF2S1 AKR1A1 RPL35A YBX3 RPS4X FBXL20 GNB5 SLC18A1 CHRNB4
SLC6A11 TAGLN3 ARPC5L GNAZ PGRMC2 SLC2A1 HNRNPL PRKAR1A CHRNB2 WDR1 CNNM2 RPS21 GNB1 GRID1 EEF2 RPS16 HNRNPLL ELFN2 DMTN DPYSL5 RPL38 CAPRIN1 HNRNPUL2 RPS9 CPNE4
CA10 RPL15 PPP2R2A RPS28 EIF3I EIF5A PRKAR1B TTYH1 IL1RAP FGA CORO1A VCP GNAT2 PDE10A NWD2 RELB SNX14 RHEB MLF2 GNG13 GNB4 RTN3 AP2B1 RPS25

Genes annotated directly: is active in, IBA (77):
- C1QL3 (complement C1q like 3)
- C1QL1 (complement C1q like 1)
- LAMA4 (laminin subunit alpha 4)
- SYT4 (synaptotagmin 4)
- ELMOD1 (ELMO domain containing 1)
- TIAM2 (TIAM Rac1 associated GEF 2)
- CDH16 (cadherin 16)
- CNTNAP4 (contactin associated protein family member 4)
- SNTB2 (syntrophin beta 2)
- LIN7B (lin-7 homolog B, crumbs cell polarity complex component)
- CHRM2 (cholinergic receptor muscarinic 2)
- ACTB (actin beta)
- BCAN (brevican)
- CNIH3 (cornichon family AMPA receptor auxiliary protein 3)
- DNM1 (dynamin 1)
- NCAN (neurocan)
- SYT7 (synaptotagmin 7)
- MX1 (MX dynamin like GTPase 1)
- VCAN (versican)
- DOC2G (double C2 domain gamma)
- BEGAIN (brain enriched guanylate kinase associated)
- CNTNAP1 (contactin associated protein 1)
- LOC100429145 (contactin-associated protein-like 4)
- CNIH2 (cornichon family AMPA receptor auxiliary protein 2)
- RPH3AL (rabphilin 3A like (without C2 domains))
- C1QL4 (complement C1q like 4)
- TIAM1 (TIAM Rac1 associated GEF 1)
- LOC711939
- SLC5A7 (solute carrier family 5 member 7)
- CNTNAP2 (contactin associated protein 2)
- ACTL8 (actin like 8)
- CPEB2 (cytoplasmic polyadenylation element binding protein 2)
- A0A5F7ZVD9
- GPC2 (glypican 2)
- DNM2 (dynamin 2)
- LOC700393 (POTE ankyrin domain family member G)
- HAPLN2 (hyaluronan and proteoglycan link protein 2)
- CPEB4 (cytoplasmic polyadenylation element binding protein 4)
- CNTNAP5 (contactin associated protein family member 5)
- GRIN1 (glutamate ionotropic receptor NMDA type subunit 1)
- GIT1 (GIT ArfGAP 1)
- ANK1 (ankyrin 1)
- HRH3 (histamine receptor H3)
- MAP1B (microtubule associated protein 1B)
- SYT11 (synaptotagmin 11)
- ACAN (aggrecan)
- HAPLN3 (hyaluronan and proteoglycan link protein 3)
- MAGI1 (membrane associated guanylate kinase, WW and PDZ domain containing 1)
- MX2 (MX dynamin like GTPase 2)
- EXOC4 (exocyst complex component 4)
- KIDINS220 (kinase D interacting substrate 220)
- CYFIP1 (cytoplasmic FMR1 interacting protein 1)
- EGFLAM (EGF like, fibronectin type III and laminin G domains)
- RPH3A (rabphilin 3A)
- LOC705671 (actin, cytoplasmic 1)
- DNM3 (dynamin 3)
- HAPLN4 (hyaluronan and proteoglycan link protein 4)
- CDHR5 (cadherin related family member 5)
- SORBS2 (sorbin and SH3 domain containing 2)
- GIT2 (GIT ArfGAP 2)
- MAP1A (microtubule associated protein 1A)
- SYAP1 (synapse associated protein 1)
- PCDH8 (protocadherin 8)
- HRH4 (histamine receptor H4)
- MAGI3 (membrane associated guanylate kinase, WW and PDZ domain containing 3)
- ACTG1 (actin gamma 1)
- CHRM5 (cholinergic receptor muscarinic 5)
- ACTE1 (actin epsilon 1)
- CHRM4 (cholinergic receptor muscarinic 4)
- CPEB3 (cytoplasmic polyadenylation element binding protein 3)
- C1QL2 (complement C1q like 2)
- LIN7A (lin-7 homolog A, crumbs cell polarity complex component)
- C1QTNF3 (C1q and TNF related 3)
- CNTN2 (contactin 2)
- CPEB1 (cytoplasmic polyadenylation element binding protein 1)
- CHRM3 (cholinergic receptor muscarinic 3)
- DMD (dystrophin)

Genes annotated directly: located in, IEA (217):
A0A5F7ZDP3, ACHE, ACTN1, ACTN2, AP2M1, APBB1, APP, ARL8A, ARL8B, ARR3, ASIC1, ATP2B2, ATP2B3, BSN, C15H9orf78, C1QB, C1QC, C4B, CACNA1B, CACNA1E, CACNB4, CADM2, CADPS, CADPS2, CALB1,
CALB2, CAMK2A, CAMK2N1, CAMK2N2, CAPN5, CDH2, CEP89, CHAT, CHN2, CHRNA6, CHRNB1, CHRNB3, CPLX3, CPLX4, CTBP2, CTNNB1, DARS1, DENND1A, DGKI, DGKQ, DLG1, DLG4, DLGAP3, DLGAP4, DNAJC6,
DNMBP, DOK7, DRD3, DSCAM, DSCAML1, DVL1, ELFN1, EMB, ENAH, EPS8, FABP5, FMR1, GABRB2, GAD1, GAD2, GAP43, GLRA1, GNA11, GNAQ, GRID2, GRID2IP, GRIK2, GRIK4, GRIN2A, GRIN2D,
GRIN3A, GRM2, GSG1L, GTF2A1L, HCRT, HIP1, HRH1, HRH2, HTR1A, HTR1D, HTR1E, HTR1F, HTR2B, HTR2C, HTR4, HTR5A, HTR6, HTR7, HTT, IGSF9, INPP1, ITGA3, ITGA5, ITSN1, ITSN2,
KIF1A, KIF1B, LAMB2, LGI1, LIN7C, LOC100427419, LOC721200, LOC723314, LRFN2, LRRK2, LRRTM1, LRRTM2, LRRTM3, LRRTM4, LY6G6F, LY6H, LYNX1, LYPD1, MACO1, MAPK8IP1, MGLL, MUSK, MYO7A, MYO9A, MYRIP,
NDE1, NETO1, NETO2, NLGN1, NLGN2, NLGN4Y, NMNAT2, NOS1, OLFM1, OLFM2, OLFM3, OPHN1, OPRM1, PCDHB13, PCLO, PDZRN3, PER1, PHACTR1, PICK1, PLAA, PMCH, PNOC, PPP1R9A, PPP1R9B, PRSS12,
PSCA, PSEN1, PTPRC, RAPSN, RGS12, RGS14, RIC3, RIMBP2, RIMS1, RIMS2, RIMS3, RIMS4, RTN4, SAMD4A, SARM1, SCAMP1, SDK2, SEMA4B, SEPTIN2, SHARPIN, SHC3, SHISA9, SLC17A7, SLC1A2, SLC1A3,
SLC4A10, SLC6A5, SLC8A1, SLC8A2, SLC8A3, SLC9A5, SLC9A6, SLURP2, SNAP25, SNAPIN, SNCB, SPHK1, SRGAP3, SRPX2, STON2, SV2A, SV2B, SYN1, SYN2, SYN3, SYNGR3, SYP, SYT10, SYT3, SYT6,
TOR1A, TRAPPC4, TSC2, TSC22D4, UBE2D4, UNC13A, UNC13B, USP14, UTRN, VAMP1, VAMP2, VAMP3, VGF, VWC2, VWC2L, WASF1, WHRN

Genes annotated directly: is active in, IBA; IEA (4):
HAPLN1, GPC1, GPC6, GPC4

Genes annotated directly: is active in, IBA | located in, IEA (16):
PCDH15, SPG11, DOC2A, SNTB1, CADM1, ITGB3, MAP1S, KCNA1, ZMYND19, ADORA1, PTPRN2, CBLN4, AGRN, FBXO45, SDK1, PTCHD1
